# FOXG1 (forkhead box G1)

Organism: Homo sapiens
Source: ChEA3 tissue library, urinary
Content: genes co-expressed with the factor in samples of this tissue

Co-expressed genes (300):
IGF2BP1, DLX2, MDC1, SP9, NKX2-5, ASIC1, ENTREP3, CDT1, ESPL1, TCOF1, UBE2O, CKB, DPYSL5, SETD1A, ISL2, NKX2-4, POU4F1, BCOR, DNMT1, EN2, LINC02693, CHAF1A, FOXRED2, CDC25A, GBX1,
GATA4, POLR3A, RAD54L, KHSRP, SMC1A, DLX4, BCORL1, PFAS, PPRC1, TICRR, SLAIN1, DHX30, SLC6A15, BRSK2, NCAPD3, BARHL2, ZNF689, SLC35F1, PELP1, GTPBP3, CERS1, PARP1, KCNC1, LBX1, AARS2,
MYBL2, XRCC3, HROB, DPF1, MCM10, GEMIN4, POLD1, HCFC1, TMEM201, EME1, DLX1, ACTMAP, EXO1, SCML2, NEUROG2, PRPF8, DTL, NKRF, NKX3-2, KPNB1, RNF40, TARS2, LHX2, MYBBP1A, MPP2,
MTHFD1, MCM2, PRRT4, PPM1E, DHFR, POLE, HOXD13, FZD9, RFC5, CDC45, NOC2L, WRAP73, HASPIN, POLA2, CDK16, FOXB1, KRI1, PAX6, ADAM11, SPEN, MAZ, TOP3A, PKN3, TTLL4, NPAS1,
SIMC1, CDC7, TIMELESS, CSNK1E, MCM7, BLM, FOXK2, CSPG5, NCAPD2, CDX2, MNX1, SMOC1, PIP5K1A, INCENP, PRC1, EXOSC10, DCLRE1B, PITX3, NPPC, PSMC3IP, CAD, RAC3, BRD2, NCAPH, NVL,
CTPS1, WDR62, NEMP1, GTSE1, TAF5, YARS1, PAX3, TROAP, KIF7, TAF5L, ELK1, ENTR1, SIX1, ZFP64, DHX34, SCML1, ZNF768, TRIM9, VAX2, PDXP, NPTX1, NUP188, ORC1, FANCA, EFTUD2,
E2F1, PLK1, GOLGA8K, NT5C3B, DIRAS1, NUP205, EDC3, CEP85, NOP2, PRDM13, LBR, PRRC2A, AURKB, MCM6, NLE1, MCM5, NUP133, CAND2, FOXM1, SENP3, XPO5, NOLC1, REEP2, SULT4A1, MIEF1,
KDM5C, LIN9, MAPK12, TIPIN, PUSL1, DHX33, ELOVL4, JPH3, USP39, FBXO5, ZNF142, UHRF1, PRCC, GATA6, FANCI, TXLNG, DHX37, AMH, PM20D2, SSRP1, KMT5A, SNAPC4, WNT10B, MAP7D3, CHERP,
UBE2S, GTF3C1, ERCC2, DDX12P, ELOVL2, DNAAF5, PRMT5, CDCA7, PRR14, RCC1, BIRC5, GATAD2A, AMOT, KCNB2, E2F2, HMX3, INTS7, RBBP7, IARS1, SLC10A4, VGLL2, KLHL17, PPP5C, RADIL, CRKL,
DVL2, NALF2, NUP62, RAVER1, FSD1, LLGL1, RFC2, SF3B3, ARRB2, NCAPG, COCH, GOLGA8T, TRIM65, WASF1, TOP3B, MAPK8IP2, LRFN1, NUP62CL, SNAP47, CLSPN, GOLGA8H, MCM3, MRPL37, KIF11, ESS2,
RCCD1, C9orf40, ZWINT, CCNF, MCM4, LSM12, OTX1, NAA10, DEPDC1, GRK6, CA5BP1, SPRTN, DARS2, MARS1, ARHGDIG, CKAP2, SF3A1, SUPT16H, UTF1, GREB1L, RP11-566K19.5, TONSL, STIL, NONO, FIGNL1,
PPAN, MCMBP, RP11-552F3.12, SYT3, PAICS, ATF4, CDC6, ERFE, HIC2, AGK, NDOR1, RPA2, CDCA5, DEAF1, TSR1, IPO4, ZNF687, KATNB1, PCGF6, ZNF282, SESN2, ALDH18A1, ICAM5, AHRR, ACLY
